# CLDN15

Organism: Homo sapiens
Source: Harmonizome dataset Pathway Commons Protein-Protein Interactions
Set type: interacting protein
Association: protein-protein associations from low-throughput or high-throughput protein-protein interaction data
Measurement: association by data aggregation

claudin 15. This gene encodes a member of the claudin family. Claudins are integral membrane proteins and components of tight junction strands. Tight junction strands serve as a physical barrier to prevent solutes and water from passing freely through the paracellular space between epithelial or endothelial cell sheets, and also play critical roles in maintaining cell polarity and signal transductions. Alternatively spliced transcript variants encoding the same protein have been found for this gene. [provided by RefSeq, Jun 2010] (NCBI Entrez Gene Database, 24146)

Genes (1):
GEM

Link: http://www.ncbi.nlm.nih.gov/gene/24146
